Organism: Homo sapiens
Source: Enrichr library Jensen DISEASES
Set type: genes associated with a disease
Resource: http://diseases.jensenlab.org/

Genes (14):
- ACTL8 (actin like 8)
- COL12A1 (collagen type XII alpha 1 chain)
- ETHE1 (ETHE1 persulfide dioxygenase)
- EXT1 (exostosin glycosyltransferase 1)
- EXT2 (exostosin glycosyltransferase 2)
- EXTL1 (exostosin like glycosyltransferase 1)
- EXTL2 (exostosin like glycosyltransferase 2)
- EXTL3 (exostosin like glycosyltransferase 3)
- FAM20B (FAM20B glycosaminoglycan xylosylkinase)
- GALNT5 (polypeptide N-acetylgalactosaminyltransferase 5)
- IHH (Indian hedgehog signaling molecule)
- IRS4 (insulin receptor substrate 4)
- PTH1R (parathyroid hormone 1 receptor)
- PTPN11 (protein tyrosine phosphatase non-receptor type 11)

Gene set: Exostosis
